# leucine-tRNA ligase activity

Organism: Bos taurus
Source: Gene Ontology annotations
Aspect: molecular function
Evidence codes: IBA biological aspect of ancestor; IEA electronic annotation

Catalysis of the reaction: leucine + ATP + tRNA(Leu) = AMP + diphosphate + 2 H+ + Leu-tRNA(Leu).

Genes annotated directly (2):
- LARS1 (leucyl-tRNA synthetase 1): enables, IEA; IBA
- LARS2 (leucyl-tRNA synthetase 2, mitochondrial): enables, IEA; IBA

Identifier: GO:0004823
Synonyms: leucyl-tRNA synthetase activity
Parent terms: is a aminoacyl-tRNA ligase activity
